GO0022408 negative regulation of cell cell adhesion
Homo sapiens, miEAA, miRWalk GO mature

microRNAs (36):
- hsa-miR-145-5p
- hsa-let-7e-5p
- hsa-miR-9-5p
- hsa-miR-21-5p
- hsa-miR-26b-5p
- hsa-miR-17-5p
- hsa-miR-16-5p
- hsa-miR-25-3p
- hsa-miR-335-5p
- hsa-miR-195-5p
- hsa-miR-155-5p
- hsa-miR-24-3p
- hsa-miR-34a-5p
- hsa-let-7e
- hsa-miR-1229-3p
- hsa-miR-135a-5p
- hsa-miR-30c-5p
- hsa-miR-193a-3p
- hsa-let-7c-5p
- hsa-miR-124-3p
- hsa-miR-10a-5p
- hsa-miR-30e-5p
- hsa-miR-193b-3p
- hsa-miR-192-5p
- hsa-miR-20a-5p
- hsa-miR-138-5p
- hsa-miR-7-5p
- hsa-miR-122-5p
- hsa-miR-215-5p
- hsa-miR-744-5p
- hsa-miR-375-3p
- hsa-miR-633
- hsa-miR-92a-1-5p
- hsa-miR-20b-5p
- hsa-let-7a-5p
- hsa-miR-132-3p
